decreased creatinine clearance
Rattus norvegicus, Rat Genome Database, Mammalian Phenotype annotations

decreased rate of the process in which creatine is removed from the blood via renal filtration and its constituent parts degraded

Identifier: MP:0005558
Synonyms: reduced creatinine clearance
Parent terms: is a abnormal renal filtration rate

Genes whose perturbation gives this phenotype (6):
- Trpc6 (transient receptor potential cation channel, subfamily C, member 6): PMID:29923767
- Col4a5 (collagen type IV alpha 5 chain): PMID:34675305
- Nr4a1 (nuclear receptor subfamily 4, group A, member 1): PMID:24722447
- Ren (renin): PMID:21242461
- Ctns (cystinosin, lysosomal cystine transporter): PMID:35695380
- Lepr (leptin receptor): PMID:10901178
